deadenylation-dependent decapping of nuclear-transcribed mRNA (GO:0000290)
Saccharomyces cerevisiae, YeastEnrichr library GO Biological Process 2018

Set type: genes annotated to a Gene Ontology biological process

Genes (15):
- EDC2 (Edc2p)
- EDC1 (Edc1p)
- DCS2 (5'-(N(7)-methyl 5'-triphosphoguanosine)-(mRNA) diphosphatase)
- DXO1 (Dxo1p)
- CDC36 (CCR4-NOT core subunit CDC36)
- PAN3 (PAN-complex poly(A)-binding subunit PAN3)
- NOT5 (CCR4-NOT core subunit NOT5)
- NOT3 (CCR4-NOT core subunit NOT3)
- DCS1 (5'-(N(7)-methyl 5'-triphosphoguanosine)-(mRNA) diphosphatase)
- LSM1 (Lsm1p)
- DCP2 (decapping enzyme complex catalytic subunit)
- PAT1 (deadenylation-dependent mRNA-decapping factor PAT1)
- EAP1 (Eap1p)
- DHH1 (DExD/H-box ATP-dependent RNA helicase DHH1)
- DCP1 (Dcp1p)
